Organism: Drosophila melanogaster
Source: Gene Ontology annotations
Aspect: biological process
Evidence codes: IDA direct assay; IEA electronic annotation

Genes annotated directly (3):
- MFS3 (Major Facilitator Superfamily Transporter 3): involved in, IEA
- pippin (pippin): involved in, IDA PMID:33551766
- Tret1-1: involved in, IDA PMID:20035867; IDA PMID:34032568

Shown not to apply (1):
- Tret1-2: involved in, IDA PMID:20035867

GO term: trehalose transport
The directed movement of trehalose into, out of or within a cell, or between cells, by means of some agent such as a transporter or pore. Trehalose is a disaccharide that consists of two molecules of glucose and is isomeric with sucrose.
Identifier: GO:0015771
Parent terms: is a disaccharide transport
